Phenotype: polyploidy: decreased (fludioxonil)
Species: Saccharomyces cerevisiae S288C
Database: Saccharomyces Genome Database phenotype annotations
Parent terms: is a polyploidy: decreased

Genes whose perturbation gives this phenotype (1):
- SSD1 (mRNA-binding translational repressor SSD1): null, classical genetics, reduced polyploidy in the fludioxonil treated null mutant engineered to express the group III hybrid PMID:39218413
